Lisch epithelial corneal dystrophy
Homo sapiens, GenCC gene-disease validity submissions

Identifier: MONDO:0010425

Genes (1):
- MCOLN1 (mucolipin TRP cation channel 1): limited (autosomal dominant, Ambry Genetics); strong (autosomal dominant, PanelApp Australia) PMID:17239335 PMID:25156245
